Emery-Dreifuss muscular dystrophy
Homo sapiens, Enrichr library Rare Diseases GeneRIF ARCHS4 Predictions

Set type: genes associated with a disease
Resource: https://www.ncbi.nlm.nih.gov/gene/about-generif

Genes (200):
AC013461.1, ACTN1, ACTN2, ACTN4, AHNAK, AKT1, AKT1S1, ALPK3, AMPD1, ANKRD52, ANXA11, ANXA6, ATP2A1, ATP2A2, BAG6, BCL9L, BLTP2, BTBD1, C10orf71, CACNA1S, CAPN2, CAPNS1, CARM1, CASQ1, CAST,
CAVIN1, CD151, CDC42BPB, CENPB, CH17-472G23.4, CHPF2, CKM, CKMT2, CLIC4, CLIC5, CLUH, CMYA5, CNOT12, COL6A1, COL6A2, CORO6, COX6A2, CRTAP, CSRP3, CUEDC1, DCAF6, DES, DHRS7C, DLST, DVL1,
EFEMP2, EHBP1L1, EHD2, EIF4G1, ENO3, ESRRA, ESYT2, FAM120A, FAM168B, FITM1, FLII, FLNA, FYCO1, GANAB, GAS6, GBF1, GCN1, GTF3C1, GYS1, HDLBP, HNRNPUL1, HSPB6, HUWE1, ICMT, ILRUN,
INPPL1, INTS1, ITGB1, JPH2, KDM5C, KIF13A, KIF1C, KIRREL1, KLHL38, KLHL41, LAMB2, LAMC1, LASP1, LDB3, LMOD2, LRP1, LRRC14B, LRRC59, MAP4, MAPKAPK2, MAST2, MB, MFN2, MPRIP, MRC2,
MXRA8, MYADML2, MYBPC1, MYH9, MYL3, MYLK2, MYO18A, MYO1C, MYOF, MYOM1, MYOM2, MYOT, MYOZ1, MYPN, NCOR2, NDST1, NEK7, NFE2L1, NIBAN2, NOP9, NRAP, NT5C1A, NUCB1, OBSCN, OGDH,
PACSIN3, PDE4DIP, PEBP4, PERM1, PGAM2, PGM1, PIEZO1, PKM, PLEKHM2, PPP1R3C, PRKACA, PROB1, PRRC2A, PTPA, PYGM, RAD23B, SBF1, SCAF1, SCN4A, SDF4, SEC61A1, SEPTIN9, SETD7, SGCA, SGCG,
SH3BP5L, SH3PXD2A, SHISA4, SKI, SLC12A4, SLC39A7, SLC41A1, SLC4A2, SMCO1, SMG5, SMTN, SMTNL1, SMYD1, SNTA1, SPEG, SRL, STYXL2, SUPT6H, SURF4, SVIL, SYNM, SYNPO, SYPL2, SZRD1, TAOK2,
TCAP, TEAD1, TIMP2, TLN1, TNNC1, TNNT1, TPM2, TPM4, TRAM2, TRDN, TRIM54, TRIP10, TXLNB, UBE3C, UBR4, UPF1, USP13, USP19, WDR1, WDTC1, XIRP2, YBX3, ZBTB47, ZC3H7B, ZDHHC5
